peroxisome proliferator activated receptor signaling pathway
Macaca mulatta, Gene Ontology annotations

A nuclear receptor-mediated signaling pathway initiated by a ligand binding to an intracellular peroxisome proliferator activated receptor (alpha, beta or gamma) of the nuclear receptor protein family, and ending with regulation of a downstream cellular process, e.g. transcription.

Identifier: GO:0035357
Synonyms: peroxisome proliferator activated receptor signalling pathway; peroxisome proliferator-activated receptor signaling pathway; PPAR signaling pathway
Parent terms: is a nuclear receptor-mediated signaling pathway
Aspect: biological process
Evidence codes: IBA biological aspect of ancestor; IEA electronic annotation; ISS sequence or structural similarity

Genes annotated directly (2):
- FAM120B (family with sequence similarity 120 member B): involved in, IBA
- PPARG (peroxisome proliferator activated receptor gamma): involved in, ISS

Genes annotated directly: involved in, IEA (5):
- ACTN4 (actinin alpha 4)
- ALOXE3 (arachidonate lipoxygenase 3)
- PDK3 (pyruvate dehydrogenase kinase 3)
- PPARA (peroxisome proliferator activated receptor alpha)
- RXRA (retinoid X receptor alpha)
